GO term: hydrolase activity, acting on carbon-nitrogen (but not peptide) bonds, in cyclic amidines
Species: Gallus gallus
Database: Gene Ontology annotations
Description: Catalysis of the hydrolysis of any non-peptide carbon-nitrogen bond in a cyclic amidine, a compound of the form R-C(=NH)-NH2.
Identifier: GO:0016814
Parent terms: is a hydrolase activity, acting on carbon-nitrogen (but not peptide) bonds
Child terms with annotated genes: adenosine deaminase activity (9); cytidine deaminase activity (5); dCMP deaminase activity (2); dCTP deaminase activity (1); guanine deaminase activity (1); cyclohydrolase activity (5); 2'-deoxyadenosine deaminase activity (1); adenosine-phosphate deaminase activity (3)
Aspect: molecular function
Evidence codes: IEA electronic annotation

Genes annotated directly (1):
- AICDA (activation induced cytidine deaminase): enables, IEA

Further genes annotated to more specific terms (23):
ADA, ADAL, ADAR, ADARB1, ADARB2, ADAT1, ADAT2, AMPD1, AMPD2, AMPD3, APOBEC2, ATIC, CDA, CDADC1, CECR1, DCTD, GCH1, GDA, LOC107051715, MTHFD1, MTHFD2, MTHFD2L, O93526
